GO term: hepatocyte cell migration
Species: Rattus norvegicus
Database: Gene Ontology annotations
Description: The orderly movement of a hepatocyte during the development of the liver. Hepatocytes emerge from the hepatic epithelium, populating the septum transversum and lateral mesenchymal areas of the hepatic lobes.
Identifier: GO:0002194
Parent terms: is a cell migration
Aspect: biological process
Evidence codes: ISO sequence orthology

Genes annotated directly (1):
- Prox1 (prospero homeobox 1): acts upstream of or within, ISO
